# glutathione-disulfide reductase (NADPH) activity

Organism: Candidozyma auris
Source: Gene Ontology annotations
Aspect: molecular function
Evidence codes: IEA electronic annotation

Catalysis of the reaction: 2 glutathione + NADP+ = glutathione disulfide + NADPH + H+.

Genes annotated directly (1):
- CJI97_003892: enables, IEA

Identifier: GO:0004362
Synonyms: glutathione reductase activity; glutathione-disulfide reductase (NADP) activity; glutathione-disulfide reductase activity; glutathione-disulphide reductase activity
Parent terms: is a glutathione disulfide oxidoreductase activity; is a antioxidant activity; is a oxidoreductase activity, acting on a sulfur group of donors, NAD(P) as acceptor
